# nose development

Organism: Mus musculus
Source: Gene Ontology annotations
Aspect: biological process
Evidence codes: IEA electronic annotation; IMP mutant phenotype; ISO sequence orthology; ISS sequence or structural similarity

The process whose specific outcome is the progression of the nose over time, from its formation to the mature structure. The nose is the specialized structure of the face that serves as the organ of the sense of smell and as part of the respiratory system. Includes the nasi externus (external nose) and cavitas nasi (nasal cavity).

Genes annotated directly (8):
- Aldh1a3 (aldehyde dehydrogenase family 1, subfamily A3): involved in, IMP PMID:14623956
- Chd7 (chromodomain helicase DNA binding protein 7): acts upstream of or within, IMP (results in development of primary choana) PMID:16207732 | involved in, IEA; ISO
- Gng8 (guanine nucleotide binding protein (G protein), gamma 8): acts upstream of or within, IMP (occurs in vomeronasal organ) PMID:23836683
- Hesx1 (homeobox gene expressed in ES cells): acts upstream of or within, IMP (results in development of olfactory placode) PMID:9620767; IMP (results in development of fronto-nasal process) PMID:9620767
- Msx1 (msh homeobox 1): involved in, IMP PMID:7914451
- Rdh10 (retinol dehydrogenase 10 (all-trans)): acts upstream of or within, IMP PMID:17473173
- Rpgrip1l (Rpgrip1-like): acts upstream of or within, IMP (results in development of nasal cavity) PMID:17553904
- Smchd1 (SMC hinge domain containing 1): involved in, ISS; IEA; ISO

Further genes annotated to more specific terms (8):
- Ascl1 (achaete-scute family bHLH transcription factor 1)
- Dlx5 (distal-less homeobox 5)
- Pou2f1 (POU domain, class 2, transcription factor 1)
- Six1 (sine oculis-related homeobox 1)
- Six4 (sine oculis-related homeobox 4)
- Ski (ski proto-oncogene)
- Sox2 (SRY (sex determining region Y)-box 2)
- Stra6 (stimulated by retinoic acid gene 6)

Identifier: GO:0043584
Synonyms: nasus development
Parent terms: is a sensory organ development; part of respiratory system development
Child terms with annotated genes: olfactory placode formation (4); nose morphogenesis (2); olfactory pit development (3)
